Organism: Bos taurus
Source: Gene Ontology annotations
Aspect: biological process
Evidence codes: IBA biological aspect of ancestor; IEA electronic annotation; ISS sequence or structural similarity

Genes annotated directly (6):
- NR5A1 (nuclear receptor subfamily 5 group A member 1): involved in, ISS; IEA
- CITED2 (Cbp/p300 interacting transactivator with Glu/Asp rich carboxy-terminal domain 2): involved in, ISS; IEA
- TCF21 (transcription factor 21): involved in, ISS
- WT1 (WT1 transcription factor): involved in, IEA
- LOC781679 (transcription factor SOX-3): involved in, IEA
- NR0B1 (nuclear receptor subfamily 0 group B member 1): involved in, IBA

Further genes annotated to more specific terms (5):
- FOXL2 (forkhead box L2)
- WNT4 (Wnt family member 4)
- SRY (sex determining region Y)
- DMRT1 (doublesex and mab-3 related transcription factor 1)
- SIX4 (SIX homeobox 4)

GO term: sex determination
Any process that establishes and transmits the specification of sexual status of an individual organism.
Identifier: GO:0007530
Parent terms: is a developmental process involved in reproduction
Child terms with annotated genes: somatic sex determination (1); female sex determination (2); male sex determination (4)
